Organism: Rattus norvegicus
Source: Gene Ontology annotations
Aspect: molecular function
Evidence codes: IEA electronic annotation; ISO sequence orthology

Genes annotated directly (2):
- Aldh3a1 (aldehyde dehydrogenase 3 family, member A1): enables, ISO
- Aldh9a1 (aldehyde dehydrogenase 9 family, member A1): enables, ISO

Genes annotated directly: enables, IEA (26):
AABR07028748.1, AABR07071101.1, AC110981.1, Aldh18a1, Aldh3a2, Aldh3b1, Aldh3b2, Aldh3b2-ps1, Aldh3b2l1, Aldh3b3, Aldh3b3l-ps1, ENSRNOG00000066746, Gapdh, Gapdhl10, Gapdhl2, Gapdhl3, Gapdhl6, Gapdhs, LOC108352348, LOC120096209, LOC120101714, LOC134480667, LOC134480898, LOC134481589, LOC134483923,
Mir100hgl

Further genes annotated to more specific terms (25):
Far2, Aldh7a1, Aldh1a7, Aldh1a1, Adh5, Aldh16a1, Hsd17b13, Rdh11, Dhrs4, Akr1b10, Aldh5a1, Aldh1a3, Aldh8a1, Akr1b15, Aldh1l1, Aldh2, Aldh6a1, Akr1b1, Adh4, Aldh1b1, Far1, Aldh4a1, Akr1c3, Aldh1a2, Aldh1l2

GO term: oxidoreductase activity, acting on the aldehyde or oxo group of donors, NAD or NADP as acceptor
Catalysis of an oxidation-reduction (redox) reaction in which an aldehyde or ketone (oxo) group acts as a hydrogen or electron donor and reduces NAD or NADP.
Identifier: GO:0016620
Parent terms: is a oxidoreductase activity, acting on the aldehyde or oxo group of donors
Child terms with annotated genes: 3-chloroallyl aldehyde dehydrogenase activity (5); aldehyde dehydrogenase [NAD(P)+] activity (31); glutamate-5-semialdehyde dehydrogenase (NADP+) activity (1); methylmalonate-semialdehyde dehydrogenase (acylating, NAD+) activity (1); succinate-semialdehyde dehydrogenase [NAD(P)+] activity (2); delta1-pyrroline-5-carboxylate synthetase (NADP+) activity (1); glyceraldehyde-3-phosphate dehydrogenase (phosphorylating, [NAD(P)+] ) activity (18); alcohol-forming very long-chain fatty acyl-CoA reductase (NADP+) activity (2); alcohol-forming long-chain fatty acyl-CoA reductase (NADP+) activity (2)
